# nucleolar ribonuclease P complex

Organism: Gallus gallus
Source: Gene Ontology annotations
Aspect: cellular component
Evidence codes: IBA biological aspect of ancestor; IEA electronic annotation

A ribonuclease P complex located in the nucleolus of a eukaryotic cell, where it catalyzes the 5' endonucleolytic cleavage of precursor tRNAs to yield mature tRNAs. Eukaryotic nucleolar ribonuclease P complexes generally contain a single RNA molecule that is necessary but not sufficient for catalysis, and several protein molecules.

Genes annotated directly (4):
- RPP38 (ribonuclease P/MRP subunit p38): part of, IEA
- POP4 (POP4 homolog, ribonuclease P/MRP subunit): part of, IEA
- RPP25 (ribonuclease P/MRP subunit p25): part of, IEA
- POP1 (POP1 homolog, ribonuclease P/MRP subunit): part of, IEA; IBA

Identifier: GO:0005655
Synonyms: nucleolar RNase P complex
Parent terms: is a multimeric ribonuclease P complex; is a nuclear protein-containing complex; part of nucleolus
